microRNA set: kidney epithelium development (GO:0072073)
Species: Homo sapiens
Database: miEAA, GO Annotations indirect mature

microRNAs (92):
hsa-let-7e-5p hsa-miR-1-3p hsa-miR-103a-3p hsa-miR-106a-3p hsa-miR-106b-5p hsa-miR-107 hsa-miR-10b-3p hsa-miR-1208 hsa-miR-122b-3p hsa-miR-124-3p hsa-miR-1250-3p hsa-miR-1256 hsa-miR-1321 hsa-miR-139-3p hsa-miR-155-5p hsa-miR-15a-5p hsa-miR-15b-5p hsa-miR-16-5p hsa-miR-1827 hsa-miR-193b-3p hsa-miR-195-5p hsa-miR-21-3p hsa-miR-26a-1-3p hsa-miR-26a-2-3p hsa-miR-26b-5p
hsa-miR-3150b-3p hsa-miR-320a-3p hsa-miR-338-3p hsa-miR-3611 hsa-miR-370-3p hsa-miR-374b-3p hsa-miR-374c-3p hsa-miR-3928-3p hsa-miR-423-5p hsa-miR-424-5p hsa-miR-4270 hsa-miR-4289 hsa-miR-4310 hsa-miR-4441 hsa-miR-4482-3p hsa-miR-4524a-5p hsa-miR-4524b-5p hsa-miR-4530 hsa-miR-4649-3p hsa-miR-4659a-5p hsa-miR-4659b-5p hsa-miR-4681 hsa-miR-4711-5p hsa-miR-4739 hsa-miR-4756-5p
hsa-miR-4776-3p hsa-miR-4784 hsa-miR-4793-5p hsa-miR-483-5p hsa-miR-497-5p hsa-miR-5007-3p hsa-miR-503-5p hsa-miR-505-3p hsa-miR-548aa hsa-miR-548ac hsa-miR-548ap-3p hsa-miR-548b-3p hsa-miR-548bb-3p hsa-miR-548d-3p hsa-miR-548h-3p hsa-miR-548t-3p hsa-miR-548z hsa-miR-5590-5p hsa-miR-607 hsa-miR-6132 hsa-miR-622 hsa-miR-646 hsa-miR-6510-5p hsa-miR-6512-3p hsa-miR-664a-3p
hsa-miR-6720-5p hsa-miR-6731-3p hsa-miR-6754-5p hsa-miR-6780b-3p hsa-miR-6818-3p hsa-miR-6836-5p hsa-miR-6838-5p hsa-miR-6893-3p hsa-miR-7106-5p hsa-miR-7112-3p hsa-miR-7151-5p hsa-miR-7157-5p hsa-miR-7159-3p hsa-miR-744-5p hsa-miR-765 hsa-miR-891b hsa-miR-92a-3p
